Curated Gene Ontology annotations of one organism
Evidence codes: ISS sequence or structural similarity

viral translational shunt (biological process, GO:0039704)
- L4 (Shutoff protein): involved in, ISS

Organism: Fowl aviadenovirus 10
